SLC16A8 (Homo sapiens): relations recorded in MSigDB transcription factor motif sets

SLC16A8 has its expression controlled by ESRRA; LEF1; PITX2; TCF3; TEAD1; ZEB1.